500 genes up-regulated by SARS-CoV-2 in human intestinal organoids from GSE149312 differentiation 60h
Homo sapiens, Enrichr library COVID-19 Related Gene Sets 2021

Study: GSE149312
Set type: gene sets from coronavirus studies: infection signatures, host interactors and screen hits
Resource: https://maayanlab.cloud/covid19/

Genes (440):
HERC3, HERC6, SPR, PRLR, MVP, ALDH1A1, THRA, IFT140, ST6GALNAC4, PLEC, PCNX3, OPA1, TXNRD2, ESPN, LSAMP, CD2BP2, SLC37A4, MAN2A1, HLA-F, ALDOB, NR1H3, YIPF1, SCAPER, CALR, XDH,
DSN1, HERC5, SRC, SCD5, SMIM19, TNFSF13B, ATP6V0D1, GGACT, CMBL, APEX2, RSAD2, ZNF652, CASP9, TFDP2, KHK, CIB2, TTC14, AK2, RHBDD2, PLA2G7, MGAT3, PPDPF, IFITM3, VPS4A, M6PR,
CAPZB, MATN2, BRMS1, SERPINA3, TRIM29, SDSL, SORT1, IFIT3, LGALS4, RAB40C, APOL2, CYP27A1, COQ4, MT1E, ADH1C, TMT1A, TPRN, APOBEC3C, ERGIC3, TRIM26, TSPAN17, UBE2L6, MS4A8, SUCLG1, IFIT1,
KRT6A, KANSL3, CYFIP2, CRIP1, EPN1, MAOA, LYPLA2, POLR3A, KLF9, ZSWIM4, GSK3B, SLC26A3, ZDHHC12, BST1, VMA12, KLHL8, ACAA1, TSPYL2, GPAA1, DNAJC19, STEAP3, SMYD5, ZMIZ1, CDK2AP2, TOM1,
GPAT4, SUSD1, TAPT1, ZBTB21, ZNF738, SLC2A2, DPEP1, CEBPA, ACOX2, ANKFY1, ECHS1, ANKRD54, ALDH3A1, IP6K2, NPDC1, POLR3D, SMYD2, SLC52A3, SFRP5, CALM2, CPS1, AADAC, ALG3, TBCB, OAS2,
ZNF445, OGDH, DCTN4, AQP3, NCOR2, TAOK2, CCDC124, TRAPPC9, MRPL4, DPH7, CTSL, TMEM212, NDUFS3, SOX6, TST, PRSS8, ACOT4, TAF9B, BTNL3, ACOT11, VPS18, AMBRA1, ETHE1, RAB3IP, ABCC2,
ASCC2, NBAS, NDUFV1, RBP2, DCTN2, CYP2C18, FKBP8, STS, MYH9, ACTN4, KRT5, TIGD1, MPDU1, DHRS7, SHISA5, HSH2D, CCND3, SLC4A7, LYSMD2, RLIM, ISG15, CCDC9, MT1H, GDAP1, DMBT1,
MX2, GSS, ASPDH, MT2A, MYH14, SI, SP110, ABHD17A, BAAT, KLHL5, EIF5A, BCL2L14, OCEL1, DHRS11, RBM47, PSENEN, MAP2K5, KDM6B, SCGB3A1, STAU2, MT1X, GOLT1A, NDUFA9, ZNF827, DDX1,
SGTA, MID1, ACBD4, STAT1, MISP, ATOX1, RHBDD1, ABHD14B, MT1F, ID3, ARRDC4, NABP2, ZNFX1, ZNF623, PXMP4, IFITM1, PLPP5, PPP1R3D, NOC4L, ACP2, OSR2, AMOTL2, ZNF593, GPLD1, ZZEF1,
CES2, MOV10, BMP1, GABARAP, ACE, ZNF622, AKR7A3, SNX24, TRAFD1, GUK1, PLAGL2, SULT1E1, AMT, JOSD2, HACL2, HAAO, DPH3, PYCARD, UBD, TKFC, IFI44L, OAT, TAF6, BRI3BP, CHD4,
DPP9, HGSNAT, FBXW8, GSTA2, SLC39A11, UQCRQ, AKR1A1, SNRPD1, EDC4, MAB21L3, IFI27, COL4A2, TLDC2, GSTA1, HMBS, USB1, PXK, AKR1C3, TMT1B, KRT14, XAF1, PYGB, CAPN5, SDC4, DNAJB11,
PABPC1L, NFKB1, MX1, BCL9, HOXA1, DYRK1B, MT1G, EPSTI1, JADE2, CACNG4, JUP, PAPSS2, IRF8, MRPL41, AKT2, SUSD2, TAPBP, COMMD3, TREX1, SLC25A10, BANF1, MTRF1L, SLC75A1, SLC51B, STAT3,
CD81, SERPINF1, XPR1, NDUFAF3, FOXJ2, SIK2, KIAA0930, TFCP2, VPS25, CHN2, HLA-B, ALG14, GPD1, CISD3, ATP6V0A1, GUF1, FCHSD1, TRIM41, RIOK2, AGPAT2, SORBS2, OASL, ANO1, FMO4, FTSJ3,
EXOSC6, GLS, SLC7A7, FTL, MAP2K2, KLHL13, TXN2, STARD10, B4GALT2, SERF2, TAGLN2, SCGB1A1, FAM217B, KCNK6, SLC25A37, ABTB1, GBA3, GRWD1, PROSER1, PRR13, NKX3-1, CLCN5, CLEC2B, RBBP4, PAQR8,
PGPEP1, CHMP1A, P4HB, NHLRC2, SEC13, ORC5, ZNF471, BRD1, GSDMD, S100A2, DENND2D, HACL1, NOX1, TMEM14A, FOXE1, IRF9, VPS28, SSU72, PRDX5, SSPN, PEPD, KRT17, SCAMP5, FABP1, LRP6,
MYO1A, UGT2B17, CXCL17, PADI2, RRAGC, MLXIPL, KRT19, NUB1, CLTB, URB1, MED18, FAS, ISX, PIGR, HSD11B2, PODXL2, DGKZ, TRIM10, DDOST, EMC9, LEAP2, ZNF584, GSTP1, CPTP, G6PC3,
PDSS2, MOGAT2, MKI67, FUOM, IFI6, EPHX2, MOCOS, TNFRSF12A, KCNMB4, PPIC, RIGI, SLPI, HGS, CBR1, APRT, POFUT1, AKT1S1, CBLL1, KATNB1, SLC3A2, KRT15, BCL2L15, FAM234A, BAIAP2L2, GSTO1,
PSME2, CXCL14, ID1, MRPL28, SLC6A19, AAMDC, TSPAN6, CRYZL1, DIAPH1, ARHGEF11, TIMP4, BMP3, SLC60A2, CA1, KRT13
